NANOG (Nanog homeobox)
Homo sapiens, ChEA3 tissue library, fibroblast

Content: genes co-expressed with the factor in samples of this tissue

Co-expressed genes (300):
CECR2, LIN28B, FHIP1A, ESRP1, SALL4, ADD2, ADGRV1, CRIPTO, TRIM71, LCK, TET1, USP44, SEMA6A, WNK3, VASH2, GRID2, ACVR2B, GCNT2, IGF2BP1, ZNF525, JARID2, RAB19, GABRB3, POU2F1, RP11-255H23.2,
F11R, CCDC88C, CHD7, NR6A1, FAM169A, CALB1, TRIM24, PREX2, CXADR, CCDC141, CORO2A, STRBP, ADCY2, PROM1, P2RY1, BEND4, LIN28A, TUBB2B, RBM47, KLKB1, ZFP42, L1TD1, CRIP3, PIM2, TUNAR,
SEPHS1, FHDC1, ZNF850, IL17RD, ARID3B, SALL2, CAMKV, COBL, MDN1, AIF1L, HLA-DPB2, ENTREP1, VWDE, PRKCQ, MYCN, JADE1, TC2N, TDRP, MRPS18AP1, H1-6, SORL1, GRB7, RYR2, PPP1R16B, SACK1F,
PHF21B, FGFR2, ZNF462, B3GALT5, MYO5C, KDF1, PROKR1, NKAIN1, USP28, INPP5F, PLEKHG4B, RP11-313J2.1, TESMIN, SINHCAF, ZNF732, RP5-1155K23.4, VRTN, JMJD1C, KDM6A, RAB11FIP4, PRKX, FAM220CP, PLEKHH1, SYT6, GLDC,
IQGAP2, PAK1, HMGB3, SLC7A3, SNRPN, PKIB, ZNF121, MAL2, PCDH11X, ABHD12B, AASS, CALN1, PHLPP1, ARHGAP8, RP11-472F14.4, PRSS44P, RP11-168P6.2, RASL11B, TTC9, DGKK, PHC1, ARFGEF3, NLN, CGNL1, RP11-520B13.8,
FZD3, RCC2, TMEM125, GRK3, RPL39L, CCNB1IP1, FAR2P2, CBLC, C13orf42, PAIP2B, JPH1, RESF1, TERF1, PLCH1, FGF19, RP5-862P8.2, HOOK1, SMIM24, IGSF21, MROH3P, KIF21B, GRHL2, TEX15, GALNT8, CCND2,
EPCAM, DPPA2, PLA2G3, NASP, ZNF93, CACNA1B, PRDM14, SOX13, SMARCC1, CKMT1A, PAICS, NLRP2, PIF1, FNBP1L, CTC-327F10.1, ATCAY, N4BP2, HTR7, SOX3, DCP2, SYT2, ALMS1, NSUN7, DENND1C, AP1M2,
CRYGEP, PRSS45P, ZNF43, RBPMS2, CXorf65, N4BP3, LRRN1, BEND3, HTR2C, PALD1, MBTD1, RP11-240B13.2, KNOP1, KCNG3, RAB25, CKMT1B, EPHA1, GABRQ, SELENOV, GLT1D1, SCG3, BNIP3P9, TPTEP1, TRDN, PDE7A,
SMPDL3B, KLHL23, POLR3G, BPTF, UNC13A, HLA-DOA, MED12L, MAP3K9, ZSCAN2, ANKRD18CP, TICRR, LRP8, AQP4, GLS2, ZMYM2, DUSP16, CHST4, RP11-78F17.3, GABRP, IGDCC3, CD24, CBX2, PCDHA11, ACACA, EPHX3,
GALNT17, UGT3A2, EPB41L4B, DNMT3B, ZNF681, ZNF678, AFDN, PHC1P1, CDH3, CCDC172, AK4, PTPRZ1, ZNF90, STK26, PROKR2, SLC2A14, TSSC2, ZNF826P, ZDHHC22, ZNF738, NLRP7, UGT8, FGFBP3, FGFR4, GINS1,
IGF2BP3, EPB41, CYYR1, GPR63, HSD11B2, GPR19, PATJ, CNMD, HSP90AB1, SYNE2, MYSM1, CRABP1, LIG3, RAB39A, LRBA, HELLS, PDZD4, NELL2, RP11-510M2.4, ZNF398, ZNF483, RP5-875O13.7, TOX3, PLCXD1, LEMD1,
DLGAP1, VANGL2, CUX2, MAP7, PROK2, ZNF204P, SBK1, ESRP2, OR13K1P, PPM1H, HMGCR, KLHDC7A, PTPN6, RIMS3, B3GAT1, NKX1-2, FAM124A, CLDN7, ZNF532, WNK2, AIF1, HCN4, ZBTB39, IGSF9B, LLGL2
